Set: pp1
Species: Homo sapiens
Database: Harmonizome dataset GeneRIF Biological Term Annotations
Set type: biological term
Association: gene-biological term associations from literature-supported statements describing functions of genes
Measurement: association by literature curation

Genes (85):
- PPP1R9A (protein phosphatase 1 regulatory subunit 9A)
- PPP1R18 (protein phosphatase 1 regulatory subunit 18)
- PPP1CB (protein phosphatase 1 catalytic subunit beta)
- PPP2CA (protein phosphatase 2 catalytic subunit alpha)
- KNL1 (kinetochore scaffold 1)
- AURKB (aurora kinase B)
- PARD3 (par-3 family cell polarity regulator)
- AURKA (aurora kinase A)
- PPP1R3B (protein phosphatase 1 regulatory subunit 3B)
- LRRK2 (leucine rich repeat kinase 2)
- ANKRD42 (ankyrin repeat domain 42)
- AKAP1 (A-kinase anchoring protein 1)
- WNK1 (WNK lysine deficient protein kinase 1)
- SLC9A1 (solute carrier family 9 member A1)
- EIF2A (eukaryotic translation initiation factor 2A)
- CSNK2A1 (casein kinase 2 alpha 1)
- GPHN (gephyrin)
- PPP1R1A (protein phosphatase 1 regulatory inhibitor subunit 1A)
- PPP1R2C (PPP1R2 family member C)
- PPP1R1B (protein phosphatase 1 regulatory inhibitor subunit 1B)
- CIP2A (cellular inhibitor of PP2A)
- CFL1 (cofilin 1)
- RB1 (RB transcriptional corepressor 1)
- PPP1R12A (protein phosphatase 1 regulatory subunit 12A)
- HNRNPK (heterogeneous nuclear ribonucleoprotein K)
- INS (insulin)
- AKT1 (AKT serine/threonine kinase 1)
- KCNE1 (potassium voltage-gated channel subfamily E regulatory subunit 1)
- STK39 (serine/threonine kinase 39)
- PPP1R7 (protein phosphatase 1 regulatory subunit 7)
- SET (SET nuclear proto-oncogene)
- TOX4 (TOX high mobility group box family member 4)
- P2RY12 (purinergic receptor P2Y12)
- NGFR (nerve growth factor receptor)
- PPP1R13L (protein phosphatase 1 regulatory subunit 13 like)
- PPP1CA (protein phosphatase 1 catalytic subunit alpha)
- ADCY9 (adenylate cyclase 9)
- PPP1R3D (protein phosphatase 1 regulatory subunit 3D)
- RRP1B (ribosomal RNA processing 1B)
- RPS6 (ribosomal protein S6)
- KCNQ1 (potassium voltage-gated channel subfamily Q member 1)
- NEK2 (NIMA related kinase 2)
- MAPK14 (mitogen-activated protein kinase 14)
- PHACTR4 (phosphatase and actin regulator 4)
- ATM (ATM serine/threonine kinase)
- CENPE (centromere protein E)
- PPP1R10 (protein phosphatase 1 regulatory subunit 10)
- PPP1R11 (protein phosphatase 1 regulatory inhibitor subunit 11)
- AKAP9 (A-kinase anchoring protein 9)
- CERS5 (ceramide synthase 5)
- RXRA (retinoid X receptor alpha)
- PPP1R42 (protein phosphatase 1 regulatory subunit 42)
- PPP1R1C (protein phosphatase 1 regulatory inhibitor subunit 1C)
- PPP1R14D (protein phosphatase 1 regulatory inhibitor subunit 14D)
- ALDH1L1 (aldehyde dehydrogenase 1 family member L1)
- CDCA2 (cell division cycle associated 2)
- SH3RF2 (SH3 domain containing ring finger 2)
- PPP1R14B (protein phosphatase 1 regulatory inhibitor subunit 14B)
- SLC4A4 (solute carrier family 4 member 4)
- ORC2 (origin recognition complex subunit 2)
- TP53 (tumor protein p53)
- AHCYL1 (adenosylhomocysteinase like 1)
- PPA1 (inorganic pyrophosphatase 1)
- PPP1CC (protein phosphatase 1 catalytic subunit gamma)
- AR (androgen receptor)
- PPP1R9B (protein phosphatase 1 regulatory subunit 9B)
- BCL2 (BCL2 apoptosis regulator)
- PPP1R2 (protein phosphatase 1 regulatory inhibitor subunit 2)
- NCOA3 (nuclear receptor coactivator 3)
- LHCGR (luteinizing hormone/choriogonadotropin receptor)
- PPP1R14C (protein phosphatase 1 regulatory inhibitor subunit 14C)
- WDR82 (WD repeat domain 82)
- SF3B1 (splicing factor 3b subunit 1)
- CFTR (CF transmembrane conductance regulator)
- PPP1R8 (protein phosphatase 1 regulatory subunit 8)
- IKZF1 (IKAROS family zinc finger 1)
- NUCLEOLIN (nucleolin multifunctional protein)
- PLCL1 (phospholipase C like 1 (inactive))
- TOR1AIP1 (torsin 1A interacting protein 1)
- NOM1 (nucleolar protein with MIF4G domain 1)
- TGFB1 (transforming growth factor beta 1)
- PHACTR3 (phosphatase and actin regulator 3)
- PTK2 (protein tyrosine kinase 2)
- NPY4R (neuropeptide Y receptor Y4)
- ANKRD28 (ankyrin repeat domain 28)
